Gene list: crk
Organism: Homo sapiens
Source: Harmonizome dataset GeneRIF Biological Term Annotations
Set type: biological term
Association: gene-biological term associations from literature-supported statements describing functions of genes
Measurement: association by literature curation
v-crk avian sarcoma virus CT10 oncogene homolog. This gene encodes a member of an adapter protein family that binds to several tyrosine-phosphorylated proteins. The product of this gene has several SH2 and SH3 domains (src-homology domains) and is involved in several signaling pathways, recruiting cytoplasmic proteins in the vicinity of tyrosine kinase through SH2-phosphotyrosine interaction. The N-terminal SH2 domain of this protein functions as a positive regulator of transformation whereas the C-terminal SH3 domain functions as a negative regulator of transformation. Two alternative transcripts encoding different isoforms with distinct biological activity have been described. [provided by RefSeq, Jul 2008] (NCBI Entrez Gene Database, 1398)

Genes (22):
- PLK2 (polo like kinase 2)
- WEE1 (WEE1 G2 checkpoint kinase)
- PAK1 (p21 (RAC1) activated kinase 1)
- DOCK1 (dedicator of cytokinesis 1)
- MIR126 (microRNA 126)
- CRK (CRK proto-oncogene, adaptor protein)
- MET (MET proto-oncogene, receptor tyrosine kinase)
- HGF (hepatocyte growth factor)
- VEGFA (vascular endothelial growth factor A)
- XPO1 (exportin 1)
- GAB1 (GRB2 associated binding protein 1)
- CRKL (CRK like proto-oncogene, adaptor protein)
- LAMA3 (laminin subunit alpha 3)
- RAC1 (Rac family small GTPase 1)
- RAPGEF1 (Rap guanine nucleotide exchange factor 1)
- HRAS (HRas proto-oncogene, GTPase)
- SRC (SRC proto-oncogene, non-receptor tyrosine kinase)
- PIK3R2 (phosphoinositide-3-kinase regulatory subunit 2)
- ABL1 (ABL proto-oncogene 1, non-receptor tyrosine kinase)
- NCK1 (NCK adaptor protein 1)
- KIT (KIT proto-oncogene, receptor tyrosine kinase)
- EFNB1 (ephrin B1)
